CDX4 (caudal type homeobox 4)
Homo sapiens, ChEA3 tissue library, brain

Content: genes co-expressed with the factor in samples of this tissue

Co-expressed genes (300):
VN1R33P, RP11-1058G23.1, OR51T1, CTA-326K9.1, TMEM247, RP11-740C1.2, RP11-359P18.1, CYP4F44P, CD1A, AC135999.2, FUCA1P1, FAM47DP, OR2M2, RP11-463M16.5, RP11-728D14.6, KLK12, RP11-179D22.1, RP1-169I5.4, AC002069.6, SAR1AP4, HNRNPFP1, NKX1-2, ORM2, MANSC4, MTCO1P21,
DPPA5, CRIPTO, RP11-810K23.10, RNASE11, POU5F1, PWWP2AP1, RP11-342M1.7, CSH1, RP11-794P6.2, PIM2, RP11-144C15.1, UCMA, RP4-620E11.4, MEIOSIN, ZNF705D, AC090625.1, KRT18P39, RP11-385D13.1, RP5-1155K23.4, CCR8, CCL1, TEX13B, RP5-831C21.1, CCDC116, OR5H8,
MYCLP1, ACKR5, H4C6, H2AC1, LEFTY1, RP11-166O4.4, P2RX1, GUCY2EP, ZSCAN10, PPIAP16, TENT5B, RP11-510M2.4, VRTN, CSH2, ZFP37, AC004870.5, DNAJA1P5, ERVV-2, BNIP3P39, CCNE2, HMGB3P14, ZFP42, ALPG, FOXA3, SPMIP9,
C5orf67, RP11-313I2.5, EPHA1, H2BC14, RP11-843B15.3, CYP2S1, RP11-277E18.2, RP11-673D15.8, TNFRSF8, PSORS1C2, RP11-72K17.1, RP1-130G2.1, TAS2R43, CSHL1, SLC38A5, C13orf42, RP11-708L7.9, RP11-547M24.1, DNMT3B, LEFTY2, RP11-241F15.3, L1TD1, SALL3, MAGEB1, PCSK9,
GAD1, H2BC10, H3C13, CH507-9B2.2, CH17-39B16.2, DLL3, FGF4, RP11-366M4.19, SLC22A7, RPL21P121, CD1D, RP4-801G22.2, H2BC1, H4C13, HAUS6P2, THAP9, H2BC9, APELA, RP3-340B19.5, RAB19, RP1-308E4.1, NODAL, TRIM71, CXorf65, THBS4,
RP11-114F3.5, H2AC7, AC016831.6, RP11-712B9.6, GPR33, GAPDHP56, PRAMEF12, RP11-366M4.14, DCAF4, NTAN1P2, ANKRD62P1, H3C11, PPP6R2P1, RPL7P17, SEMG1, PTGFRN, FGF21, RP11-47A17.2, E2F6P4, FERP1, RP1-215K18.4, CDY4P, AC003045.1, FAM197Y9, RBM12,
RPL39P6, DPRXP3, SUPT20HL2, FAM90A27P, NLRP7, ZNF675, RP11-420K14.6, H4C14, MBD3L4, SEPHS1, CST11, H4C2, RP11-88I21.1, FAM90A28P, VASH2, AC025750.7, H4C16, SNRPFP4, CCL26, H2AC14, H3C1, SLC25A15P3, H2BC12, CTD-2207O23.12, KHDC1P1,
RP11-158C21.3, AC109829.1, RP11-735A19.2, TPRX2, RP4-801G22.3, RP11-274J15.2, GABPB1, CHRNA1, RP11-369J21.11, H2BC17, GPR160, H3C6, MOB1AP1, NMRK2, RSU1P3, H2BC13, TRGV6, CYP2G2P, LL0XNC01-138C3.2, RP11-701B6.1, LY6L, ECEL1P1, CYP51A1, PRAMEF7, RP3-399J4.4,
CNMD, CD101, RP3-365I19.2, RP11-667K14.8, SEMA5A, ESRP1, BDH2, MTND1P8, PRAMEF34P, RP11-585K6.2, RP13-177J6.3, RPL7AP65, CLC, BRI3BPP1, ZNF440, RP11-255A11.4, STK38L, RP3-364H10.1, OR5H5P, H2BC6, ELMO2P1, HEATR5A, TBC1D3P4, CYP2A13, PRPS1,
ZNF184, RP11-290L1.7, RP11-419C19.1, PRAMEF2, KB-1125A3.13, KRTAP10-6, RP11-168P6.2, PHB1P17, ASS1, PROX1, RP11-359P18.7, GAPDHP53, SRMP2, USP44, KLF18, MAGEA13P, RP1-199H16.6, H3C10, TAS2R2, TAS2R62P, SDHCP2, CDC25A, KRTAP9-9, H3C15, H3C14,
PRAMEF11, AF238378.7, ABCB10P1, CTD-2375G15.1, CTC-471J1.10, RP11-548K12.4, MYCL, RP1-32I10.11, DEFB133, KRTAP10-13P, AC009480.4, KB-1125A3.14, RP11-81H14.4, AK4P5, RPL39P25, AFM, AC017080.1, IGLV1-62, RP11-163E9.1, RP11-893G17.4, ZNF613, LIN28A, CTD-2008P7.5, AC093063.2, AP000350.7,
OR5H2, RP11-408I18.9, OR6C1, HMGN1P5, GAL, MTCO1P14, MFSD6L, ACSS2, KRTAP9-4, H3C7, AC009518.3, H2BC8, POU5F1P2, H4C8, RP5-1053E7.2, NME1P1, IGKV1D-43, PRDX1, RP11-432M8.1, CTB-25J19.1, SERF1AP1, KRTAP9-3, RP11-272M24.2, RP11-260A9.1, RP11-382N13.6
